regulation of adenylate cyclase-activating G protein-coupled receptor signaling pathway
Xenopus tropicalis, Gene Ontology annotations

Any process that modulates the frequency, rate or extent of an adenylate cyclase-activating G protein-coupled receptor signaling pathway.

Identifier: GO:0106070
Synonyms: regulation of adenylate cyclase-activating G-protein coupled receptor signaling pathway
Parent terms: is a regulation of G protein-coupled receptor signaling pathway
Regulates: regulates adenylate cyclase-activating G protein-coupled receptor signaling pathway
Child terms with annotated genes: negative regulation of adenylate cyclase-activating G protein-coupled receptor signaling pathway (1)
Aspect: biological process
Evidence codes: IBA biological aspect of ancestor

Genes annotated directly (1):
- mrap2 (melanocortin 2 receptor accessory protein 2): involved in, IBA

Further genes annotated to more specific terms (1):
- crtc3 (CREB regulated transcription coactivator 3)
